Organism: Homo sapiens
Source: ChEA3 tissue library, all tissues
Content: genes co-expressed with the factor in samples of this tissue

Co-expressed genes (300):
TRA2B, TAF1B, TCERG1, NKTR, MMS22L, LCOR, XRCC2, PTBP2, HNRNPDL, EIF4E, BCLAF1, AKAP9, CHORDC1, SRSF10, INTU, CEP95, ODF2L, SRSF3, RPAP2, DHX36, ZNF43, MTF2, TIGD1, MRPL42, PRPF40A,
RBM28, MAP1B, RSPRY1, CHD1, FAM133B, C8orf48, ZNF714, ENAH, ZNF621, N4BP2L2, SKIDA1, SLC30A7, MDM4, FLVCR1, SMAD2, ZNF451, FANCL, ALG11, RGPD5, ZNF738, CFAP69, SKP1, ZNF519, RBM25, PHIP,
RP11-646I6.3, FUBP1, CHD7, PDS5B, ZNF121, WNK3, TOR1AIP2, AGO1, U2SURP, ARID2, MAPK1IP1L, SREK1, RSRC2, ZNF286A, LIX1, ASB3, EIF2S3, PLEKHA5, SBNO1, PGAP1, ARRDC3, RANBP17, RIF1, ANKRD10, TRIM59,
ZNF8, CTD-2554C21.2, DPH5, NUDCD2, NOPCHAP1, RP11-453N18.1, GTF2H2C, ZNF100, COA1, CCDC186, AEBP2, TRA2A, CCNC, CCDC66, QTRT2, SOX4, SSB, ZIC2, RSF1, SRRM1, SRSF11, SAR1A, EPC1, RO60, CEP290,
BNIP3P17, LRRTM4, FAM161A, ZNF431, PHF20L1, ZNF814, TMEM41B, RBBP6, SFPQ, CBX5, SLC38A9, THRAP3, NAV3, ZNF37A, BOD1L1, MORF4L1, SRSF6, NAA15, TBL1XR1, XRRA1, CCDC14, BRAF, RBM39, ORC4, PHF6,
BAG4, ZNF124, ATRX, EIF1AX, SPTLC3, SUGT1, RPAIN, AFG1L, CCDC169, KIAA1328, RP1-76C18.1, ZNF527, OGA, HNRNPA2B1, NASP, DNTTIP2, ARID4A, ZNF626, PPIG, THUMPD1, FAM117B, JMJD1C, SHPRH, DCLRE1C, ZNF675,
SKA1, ANP32E, OR7E13P, AK6, BLOC1S6, FSIP2, LHFPL5, EPB41L4A, LSM12, HELLS, SMC3, ANKRD36, GDPD1, OLA1P3, RP11-551L14.4, CLN5, FNTA, SPRY3, EXOSC2, EP400P1, GPR137C, FRK, TPRKB, NUP107, DDX46,
MIPOL1, HERC4, AC005017.2, RP11-437B10.1, UBN2, TMEM209, MRPL49P1, RNFT2, ZMYM4, ZNF195, RPEL1, FAM241A, HTN1, ZNF518B, TET1, EFCAB5, RPGRIP1L, DNMT3A, HELB, GNRH1, CHD2, STK33, CCDC150, CXADR, UPF3B,
ENY2, C17orf75, CFDP1, PAXBP1, TRIM24, RP11-455G16.1, FBXO22, ZNF207, KCNV1, MYEF2, ATAD5, AP002962.1, ZBTB10, SNRPB2, N4BP2, ADNP, JAKMIP2, CCDC122, NAV1, ZBTB8B, CEP15, CTTNBP2, SLTM, SUMO1, ZNF789,
ZNF292, LRRC37BP1, POU2F1, DPYSL2, HNRNPH1, SYNJ2BP, ZNF543, ZNF891, FAM228B, HDIP1, ZNF529, HSP90AA1, FOXL2NB, LPAL2, KLHL28, ZNG1E, MRPS17, RBM26, RP11-305O4.2, FGF13, PCDHGA8, CTB-50L17.14, ZNF286B, CSPG4P12, IGDCC4,
C1orf52, ELOC, RP4-635E18.9, MEIOC, CNOT2, G2E3, RP11-428G5.7, TRAPPC2, SNRPF, TMEM33, DRAXIN, ZNF397, GABPB2, DYNAP, INO80D, MIER1, KANSL1L, DNAH14, PDE6A, RP11-619A10.1, ARL17B, MYNN, MBD5, NAA16, SLF1,
EXOSC8, LCLAT1, EFCAB3, KCNE4, ZNF549, ATP9B, CREB1, TUT4, CYB5R5, SASS6, RAB33B, PCDHA4, ZNF462, ALG10B, ZNF483, SHISA9, RP11-307A17.2, AC008072.1, UBE2V2, ZNF667, LGI1, PSMC6, TEX9, NAP1L1, CCDC30

Transcription factor: ZNF326 (zinc finger protein 326)
